PD182703
Homo sapiens, Probes & Drugs

Targets (8):
- CYP1A2 (cytochrome P450 family 1 subfamily A member 2): biochemical pActivity 5.52
- CYP2C19 (cytochrome P450 family 2 subfamily C member 19): biochemical pActivity 5.52
- CYP2C9 (cytochrome P450 family 2 subfamily C member 9): biochemical pActivity 5.52
- CYP2D6 (cytochrome P450 family 2 subfamily D member 6 (gene/pseudogene)): biochemical pActivity 5.52
- CYP3A4 (cytochrome P450 family 3 subfamily A member 4): biochemical pActivity 5.52
- SLC6A2 (solute carrier family 6 member 2): cellular pActivity 8.7
- SLC6A3 (solute carrier family 6 member 3): cellular pActivity 8.85
- SLC6A4 (solute carrier family 6 member 4): cellular pActivity 9.4
